heme transmembrane transporter activity
Homo sapiens, Gene Ontology annotations

Enables the transfer of heme from one side of a membrane to the other.

Identifier: GO:0015232
Synonyms: haem transporter activity
Parent terms: is a transmembrane transporter activity
Child terms with annotated genes: ABC-type heme transporter activity (1)
Aspect: molecular function
Evidence codes: IBA biological aspect of ancestor; IDA direct assay; IEA electronic annotation; IMP mutant phenotype; TAS traceable author statement

Genes annotated directly (9):
- ABCB6 (ATP binding cassette subfamily B member 6 (LAN blood group)): enables, IEA
- ABCB7 (ATP binding cassette subfamily B member 7): enables, TAS PMID:9621516; IEA
- ABCC5 (ATP binding cassette subfamily C member 5): enables, IMP PMID:24836561
- FLVCR1 (FLVCR choline and heme transporter 1): enables, IMP PMID:15369674; IDA PMID:20610401; IDA (part of heme export) PMID:22483575; TAS; 2 more
- FLVCR2 (FLVCR choline and putative heme transporter 2): enables, IDA PMID:20823265; IBA
- HPX (hemopexin): enables, TAS PMID:3855550; IEA
- PGRMC2 (progesterone receptor membrane component 2): enables, IEA
- SLC46A1 (solute carrier family 46 member 1): enables, TAS
- SLC48A1 (solute carrier family 48 member 1): enables, IDA PMID:18418376; IEA; IBA

Shown not to apply (1):
- SLC46A1 : enables, IDA PMID:17129779
